Compound: GSK312948A
Species: Homo sapiens
Database: DSigDB
Evidence: kinase inhibitor profiling, GSK panel

Targets (2):
- STK10 (serine/threonine kinase 10): 6.48% of control activity at 1uM
- PLK1 (polo like kinase 1): 10.13% of control activity at 0.1uM; 5.11% of control activity at 1uM
